# negative regulation of autophagosome assembly

Organism: Homo sapiens
Source: Harmonizome dataset GO Biological Process Annotations 2025
Set type: biological process
Association: gene-biological process associations from curated gene annotations
Measurement: association by literature curation

Genes (11):
- FEZ2 (fasciculation and elongation protein zeta 2)
- LRRK2 (leucine rich repeat kinase 2)
- LZTS1 (leucine zipper tumor suppressor 1)
- MTM1 (myotubularin 1)
- NUPR1 (nuclear protein 1, transcriptional regulator)
- PHF23 (PHD finger protein 23)
- PINK1 (PTEN induced kinase 1)
- SCFD1 (sec1 family domain containing 1)
- SEC22B (SEC22 homolog B, vesicle trafficking protein)
- SMCR8 (SMCR8-C9orf72 complex subunit)
- TMEM39A (transmembrane protein 39A)

Link: http://amigo.geneontology.org/amigo/term/GO:1902902
